# ZBED5 (zinc finger BED-type containing 5)

Organism: Homo sapiens
Source: ChEA3 tissue library, other lower GI
Content: genes co-expressed with the factor in samples of this tissue

Co-expressed genes (300):
TMEM167A, ZNF354C, ZDHHC17, POT1, CUL5, ZNF300, RAB11FIP2, ZNF25, TAF1A, G2E3, SMARCAD1, ZNF107, GABPA, ALG10B, HLTF, TAS2R20, ZNF624, TUBE1, RBM26, ZBTB33, BCLAF1, ZBTB1, GOPC, RMP64, EPM2AIP1,
ETAA1, HECTD2, UBE2Q2, TIGD7, AASDHPPT, CBR4, DNAJB14, CCNJ, GNPDA2, POLI, EFCAB7, HAUS6, PTAR1, CASD1, ZNF441, ZNF84, ZFP1, ZNF17, RANBP6, TIA1, BBS10, TLCD4-RWDD3, ZRANB2, TRUB1, DPY19L4,
ZNF736, ZNF721, MFAP3, PDE6C, MANEA, BMI1, ZNF117, DCAF17, ATF2, CGGBP1, ELMOD2, CEP85L, CPSF6, WDR35, XPO1, THOC1, ZNF248, ERGIC2, RBAK, SLC25A40, ZNF92, SLC25A36, DIMT1, MIS12, AC008914.1,
SFPQ, ZNF181, ZNF112, ZBTB26, IFT80, LZTFL1, TMEM106B, ZBTB6, MTX3, NEDD1, RNF139, SMARCA5, PFN1P2, ERI1, RP3-382I10.7, CHIC1, MAP4K5, SMC6, RNF146, DDX6, SRSF10, GTF2A1, HNRNPU, ZNF260, TTC14,
WDR89, MYSM1, QKI, RCBTB2, FBXO11, TRAPPC13, FGFR1OP2, CBFB, CCDC14, RAB18, SMAD5, HDHD2, ZBTB44, FKTN, MOSMO, DPY19L2P1, ZBED8, FAM13B, RPRD1A, ZDHHC20, PAXBP1, C18orf54, ZBTB41, FAM76B, ZNF770,
TAS2R14, ZNF184, ATG4C, RCHY1, SEPTIN7, CBLL1, ZNF443, INTS2, CTD-2623N2.3, UBE3A, INTS6L, ZNF572, KATNAL1, SYNCRIP, NUFIP2, CREB1, NFYB, GPR180, STAM2, ZNF180, TRPC1, ZNF12, TRMT13, RP11-526D8.11, MBTD1,
SOCS4, ATAD1, ZNF510, CRYZP1, SNX16, PCNX4, SLC35A5, ARL6, CDC27, SPIN4, ZNF780B, YAP1, ZNF24, ZNF146, IMPACT, ZNF449, MINDY3, DCUN1D4, MIB1, ZNF781, TMEM263, RP3-468K18.6, C21orf91, FPGT, TAF5,
ALG6, PHF6, RP11-488L18.4, SUV39H2, LYSMD3, CHML, RPE, CATSPERE, RB1, PRKD3, ZBTB11, CALM2P2, TMEM123, FBXO3, IPO7, WDR36, ZNF41, AACSP1, DMTF1, CCDC82, DZIP3, TAB3, B3GALNT1, MBLAC2, NUDT21,
YTHDC2, CDC7, PGGT1B, MARCHF7, TNPO1, DCAF16, MIER3, PURB, CTD-2062F14.2, ZNF709, NXT2, FANCL, FUBP1, CTC-493P15.2, RBBP4, ZHX1, FMR1, GRPEL2, SPIN3, SPCS3, RBM12B, ZNF326, ABCE1, GOLT1B, RP11-814E24.3,
BIRC2, ZFP28, UBA6, TOP2B, ZNF680, PCDHB12, ZNF182, AGL, ZNF33A, SMIM13, LRRC70, CDH12P2, TRIM33, RP11-611L7.2, KLHL9, ZFP69, JKAMP, UBA5, TRIM23, ZNF140, MAP3K7, PCMTD2, GTF2H2C_2, MSANTD2, FOXD4L5,
OXR1, RPS6KB1, KANSL1L, ORMDL1, RP11-210N13.1, ZMYM1, SS18, TRNT1, RNF138, CTD-2561J22.2, TRAPPC6B, ZNF655, FAR1, ANKRD18EP, LEMD3, KRABD5, DDX17, G3BP1, CTDSPL2, TASOR, USPL1, RCOR3, FIGNL1, MATR3, C2orf69,
PRKAR1A, AP1S2, RP13-210D15.8, ZNF670, TRIM60P18, ZNF420, UBA3, SAMTOR, ZFYVE16, BTBD10, FRS2, EXOC5, LTN1, ZNF732, ZNF614, MOB1A, MICU2, TIAL1, PAN3, OSBPL8, PRDM10, RFX3, API5, GOLGA8J, BZW1
